# 16455817-Figure1E

Organism: Homo sapiens
Source: Harmonizome dataset GeneSigDB Published Gene Signatures
Set type: PubMedID
Association: gene-PubMedID associations by PubMedID of publication reporting gene signature
Measurement: association by data aggregation

Genes (33):
CCND2, ARG2, ZP3, LRRTM3, NINJ2, ARHGEF16, PHEX, CA14, ADGRG1, OTOR, IHH, PADI6, CMKLR2, CHST8, ZP1, FSHR, ZP2, CACNA1A, GJA4, LHX8, APOC3, DPPA2, HSD17B1, IGFBP1, OMD,
FBP1, DHH, RAPGEF4, TEX14, CDC6, INHBB, SLC18A2, AQP8

Study: PMID:16455817
Link: http://genesigdb.org/genesigdb/signaturedetail.jsp?signatureId=16455817-Figure1E
